# Increased Gonadal Fat Pad Weight MP:0009285

Organism: Mus musculus
Source: Enrichr library MGI Mammalian Phenotype Level 4 2024
Set type: genes associated with a phenotype
Resource: http://www.informatics.jax.org/

Genes (29):
a Akr1b10 Aqp7 Atxn2 Csf2 Cspg4 Cyp19a1 Ehd2 Esr1 Fgf21 Gpr12 Il1r1 Insig1 Lep Leprot Lepr Mfap2 Mmp19 Npy1r Oma1 Pnpla2 Pomc Pon3 Ppara Pyy
Selenom Slc30a5 Tmem18 Wdr13
